basic amino acid transmembrane export from vacuole
Canis lupus familiaris, Gene Ontology annotations

The directed movement of basic amino acids out of the vacuole, across the vacuolar membrane.

Identifier: GO:0034488
Parent terms: is a amino acid transmembrane export from vacuole; is a vacuolar amino acid transmembrane transport; is a basic amino acid transmembrane transport
Aspect: biological process
Evidence codes: IBA biological aspect of ancestor

Genes annotated directly (1):
- SLC66A1 (solute carrier family 66 member 1): involved in, IBA
